pyrimidine-specific mismatch base pair DNA N-glycosylase activity
Bos taurus, Gene Ontology annotations

Catalysis of the removal of mismatched pyrimidine bases in DNA. Enzymes with this activity recognize and remove pyrimidines present in mismatches by cleaving the N-C1' glycosidic bond between the target damaged DNA base and the deoxyribose sugar. The reaction releases a free base and leaves an apyrimidinic (AP) site.

Identifier: GO:0008263
Synonyms: G/T-mismatch-specific thymine-DNA glycosylase activity
Parent terms: is a mismatch base pair DNA N-glycosylase activity
Child terms with annotated genes: G/U mismatch-specific uracil-DNA glycosylase activity (1); G/T mismatch-specific thymine-DNA glycosylase activity (1)
Aspect: molecular function
Evidence codes: IEA electronic annotation

Genes annotated directly (2):
- MBD4 (methyl-CpG binding domain 4, DNA glycosylase): enables, IEA
- TDG (thymine DNA glycosylase): enables, IEA
